MP_ABNORMAL_ENAMEL_ROD_PATTERN
Mus musculus, MSigDB 2026.2.Mm, Mammalian Phenotype Ontology

any anomaly in the orientation of the structural unit of tooth enamel

Exact source: MP:0002649

Members (8):
- Amelx (amelogenin, X-linked)
- Enam (enamelin)
- Fam20a (FAM20A, golgi associated secretory pathway pseudokinase)
- Mast4 (microtubule associated serine/threonine kinase family member 4)
- Mmp20 (matrix metallopeptidase 20 (enamelysin))
- Nectin1 (nectin cell adhesion molecule 1)
- Odaph (odontogenesis associated phosphoprotein)
- Slc10a7 (solute carrier family 10 (sodium/bile acid cotransporter family), member 7)
